# RP11-45M22.1

Organism: Homo sapiens
Source: miEAA, NPInter mature

microRNAs (1):
- hsa-miR-106a-3p
